# positive regulation of tolerance induction

Organism: Homo sapiens
Source: Gene Ontology annotations
Aspect: biological process
Evidence codes: IMP mutant phenotype

Any process that activates or increases the frequency, rate, or extent of tolerance induction.

Genes annotated directly (2):
- HLA-G (major histocompatibility complex, class I, G): involved in, IMP PMID:22802125
- LILRB2 (leukocyte immunoglobulin like receptor B2): involved in, IMP PMID:22802125

Further genes annotated to more specific terms (5):
FOXJ1 IRAK3 LILRB4 NR5A2 TGFBR2

Identifier: GO:0002645
Synonyms: up regulation of tolerance induction; up-regulation of tolerance induction; upregulation of tolerance induction
Parent terms: is a regulation of tolerance induction; is a positive regulation of immune system process; is a positive regulation of multicellular organismal process
Regulates: positively regulates tolerance induction
Child terms with annotated genes: positive regulation of central tolerance induction (1); positive regulation of tolerance induction to self antigen (1); positive regulation of B cell tolerance induction (2); positive regulation of T cell tolerance induction (5); positive regulation of lymphocyte anergy (2); positive regulation of macrophage tolerance induction (1)
